regulation of stem cell differentiation (GO:2000736)
Mus musculus, miEAA, GO Annotations indirect mature

microRNAs (21):
- mmu-miR-340-5p
- mmu-miR-7b-5p
- mmu-miR-24-3p
- mmu-miR-541-5p
- mmu-miR-674-5p
- mmu-miR-3967
- mmu-miR-466q
- mmu-miR-15a-5p
- mmu-miR-136-5p
- mmu-miR-204-5p
- mmu-miR-190a-5p
- mmu-miR-9-5p
- mmu-miR-3473d
- mmu-miR-181a-5p
- mmu-miR-124-5p
- mmu-let-7b-5p
- mmu-miR-211-5p
- mmu-miR-5126
- mmu-miR-324-3p
- mmu-miR-5121
- mmu-miR-686
